Prkca
Mus musculus, miEAA, miRTarBase mature

microRNAs (11):
- mmu-miR-741-3p
- mmu-miR-466n-3p
- mmu-miR-362-5p
- mmu-miR-3086-3p
- mmu-miR-297b-3p
- mmu-miR-466a-3p
- mmu-miR-466d-3p
- mmu-miR-467g
- mmu-miR-669f-3p
- mmu-miR-669m-3p
- mmu-miR-466e-3p
